GO term: pinceau fiber
Species: Homo sapiens
Database: Gene Ontology annotations
Description: Dense plexus formed by the descending collaterals of cerebellar basket cells that wrap around a Purkinje cell axonal initial segment.
Identifier: GO:1990031
Parent terms: is a cellular anatomical structure; part of axon
Aspect: cellular component
Evidence codes: ISS sequence or structural similarity

Genes annotated directly (1):
- KCNAB2 (potassium voltage-gated channel subfamily A regulatory beta subunit 2): located in, ISS
